ZNF667 (zinc finger protein 667)
Homo sapiens, ChEA3 tissue library, lung

Content: genes co-expressed with the factor in samples of this tissue

Co-expressed genes (300):
ZNF519, ZNF670-ZNF695, CYB5R5, CCDC122, ZNF788P, EYS, ACOT11, GADL1, POTEC, MGAT4C, PCDHA4, FGF13, ACSM2A, TBC1D32, KCNB1, UNC80, NIBAN3, ZNF562, AC008072.1, ZNF471, RPS6KA5, L2HGDH, SRD5A1, MYLK3, AL023806.1,
MTRFR, CCDC169, LDHAL6CP, ZSCAN30, RGMA, CCDC125, HTN1, ZC3H11D, RP11-10O17.1, RDH16, CECR7, RP11-307A17.2, MCF2L2, CRYBB2P1, GLIPR1L2, IGFL4, EFCAB3, GOLGA8R, RP1-76C18.1, PGM5P2, GSG1, CCDC30, NXNL2, FAM228B, ZNF793,
LRRTM4, TMEM182, SLC22A25, AP002962.1, SCART1, ERVW-1, MED9, DPY19L2P2, OR4A14P, CFAP69, INO80C, EPPIN, C15orf40, RP11-74M13.4, DYNAP, RP11-402K9.1, C4orf36, RP11-308D16.2, CYB5R4, SHC4, TMEM212, WTIP, ZNF493, RP11-536C10.3, ALG11,
C4BPB, ASB3, UTS2B, UGT8, KIAA1328, ZNF445, RP11-153M7.3, XKR9, ADAMTSL3, ACSM2B, RP5-1000K24.2, GYG2P1, RP11-526A4.1, CYP46A1, SULT1B1, PACRGL, LINC02898, DUX4L26, RASEF, ZKSCAN3, REXO1L1P, FAM47E, TECRL, ZNF556, SERPINA10,
ANKRD20A8P, TBC1D29P, RP11-9J18.1, FAM221A, MYORG, ANKRD20A3P, STK33, CYSLTR1, CT476828.21, CT476828.5, RP11-192H23.4, RP11-47I22.4, RP1L1, CHP2, KPNA5, SLC35E3, APOL4, CES3, REDIC1, CA5A, KLHL33, HTRA4, OPHN1, TTC7B, INTU,
ZNF8, DUX4L19, FSIP2, TPH2, MTO1, MROH7, CLN5, CAPS2, ATP10B, FOXD4L5, HTN3, HERC2P8, MIPOL1, HERC2P5, TBC1D8B, TCAF2, SPTLC3, BBS5, FAM241A, PATE4, GNRHR2, METTL21A, KIAA2012, PKD1L2, FBXO15,
CFAP92, ANKLE1, LCLAT1, ANKRD20A19P, CTC-281F24.3, BLOC1S6, RPL3L, MAB21L3, NEGR1, ORC4, CT476828.20, ZNF37BP, ABCC9, WDPCP, CCDC90B, TMEM45A, SLCO1A2, HELB, PARP15, KIR3DX1, ODF2L, USP33, AC008565.1, B4GALNT2, TEX9,
STK3, CACNB4, TCTN1, ZNF506, SPP2, SPINK9, GABRG3, FRK, COL28A1, CYP2E1, CDC27P1, PGBD2, SHISA9, RP5-1063M23.3, ASPA, ZNF429, RP11-203I2.2, RP11-749H20.3, CFAP54, ZNF850, OPRM1, EFCAB6, ADH4, OR7E94P, CTD-2554C21.2,
RILPL1, ATP9B, HHLA1, FTO, SLC9A4, KIF6, NOPCHAP1, GOLGA8F, SPATA6L, SLC38A9, GTF2IP13, SKINT1L, XKR4, CYP3A5, HERC2P4, SLC14A2, PDE6A, TTC34, NEDD4, ZNF480, ZNF891, ABCC12, OR11A1, PDE12, RAD51D,
ROCK1P1, GALR1, RGSL1, DNAH8, FAM135B, LCN15, CCDC148, SULT1C5P, GSTO2, ABHD12B, C2CD3, NME7, HINFP, HLA-L, RP11-432M8.5, LRTM3, SCD5, ABRAXAS1, NANOG, GRIN2B, ABCA9, CCDC144A, USP17L11, PPIP5K2, ATXN3,
RP11-726G1.1, FRRS1L, TRIM73, TCF23, SLC2A5, ACBD7, CEP43, AC073333.1, AC009299.4, MTCO1P1, DELEC1, ADAM32, SFXN2, CDH8, TSSC2, USP6, RPAP2, TCP10L3, DCHS2, FAR2P1, AC008132.13, RP11-484L7.2, USH2A, HSD17B2, C5AR2,
TEX35, SSBP2, ZNF705G, ANKRD30BP2, PUS7L, SLC22A8, AKR1B15, ZNF665, TCEANC2, GPR137C, DNM1P46, TOGARAM2, ZDHHC15, UNC13C, ZNF780A, GSTM2, NOS1, MMS22L, TYRO3, PDZD9, OLA1P3, CPN2, FAM153B, PEAK1, MYO15A
